Set: TG(18:3(6Z,9Z,12Z)/20:0/20:4(8Z,11Z,14Z,17Z))
Species: Homo sapiens
Database: Harmonizome dataset HMDB Metabolites of Enzymes
Link: http://www.hmdb.ca/metabolites/HMDB52910
Set type: metabolite
Association: protein-metabolite associations by manual literature curation
Measurement: association by literature curation

Genes (34):
APOA1, APOA4, APOA5, APOB, APOC3, APOE, CD36, CEL, CES1, CETP, CPT1A, CPT1B, CPT2, DGAT1, DGAT2, LIPA, LIPC, LIPE, LIPF, LIPG, LPL, MGLL, MOGAT1, MOGAT2, MOGAT3,
MTTP, P4HB, PLB1, PNLIP, PNLIPRP1, PNLIPRP2, PNPLA3, PNPLA4, SLC27A1
